Organism: Homo sapiens
Source: Harmonizome dataset TISSUES Text-mining Tissue Protein Expression Evidence Scores
Set type: tissue
Association: protein-tissue associations from automated text-mining of biomedical literature
Measurement: association by text-mining

Genes (153):
GRM1, GRM2, GJD2, GRM7, CIRSR, CALB2, AGBL4, DPP7, LRATD2, ABI3BP, NXPH1, PPM1F, NTNG1, FOS, GRM5, GPR45, GABARAPL2, KIF14, FAT3, CALB1, NENF, AFG3L2, GUCY2D, TH, NTNG2,
ZIC4, TBR1, ARHGEF9, NTN1, FAT2, KCNH6, TRPC1, SLC29A4, PHF6, CACNA1B, FAT4, PLXNA3, LHX5, NEUROG1, PLXNA2, UGT2A1, RBFOX3, GAD2, PLXNA4, TRPC4, GDF5, PVALB, DKC1, GRM4, GLRA2,
NRG2, TMOD1, MARCHF7, BDNF, PANX2, GPHN, EIF4G2, CNGA3, SEMA6A, SDF4, GAP43, BORA, GAD1, RND3, GRM8, NLGN1, KIN, CREB1, CHRNA4, TRPM1, GRIA4, GAL, EPHA5, TPBG, SEMA3A,
CNTFR, PLXNA1, ULK1, SLC17A7, KLHL2, SALL1, ACHE, SLC17A6, SLC6A1, TRPM4, BLNK, APLP2, LHX2, ERG, KCNT2, PRNP, B4GALNT1, YES1, EMX1, GABARAP, RELN, GFRA1, SYN1, NEO1, TP53INP1,
CKMT1B, NEUROG2, TNR, MGAM, DCC, MAP2, ARC, MCOLN1, PSAP, KCNK9, NPAT, TRPC5, GCDH, NPS, PAX6, OPRK1, TMTC1, PCSK6, KARS1, FAT1, UBE3A, RBMS1, EFNB1, BSN, ANOS1,
EOMES, MUSK, PANX1, INS, NRCAM, MATK, TAP1, EPHB2, TRPV5, HSPA9, HCN2, TECTA, VLDLR, GRIA1, CA4, KCNC1, PTK7, UBE2S, GRIK1, PLA2G7, CDIPT, RCVRN, HMOX2, EGR1, CA13,
DCX, CNTN2, ITPR3

Gene set: mitral cell
Mitral cells are the principal relay neurons in the olfactory bulb. At the stages 54-56 the main bulb has approximately 1300 of them. Most of them are located in the dorsal part of the bulb. Its dorsal half contains approximately twice as many mitral cells than the ventral half. The external plexiform layer in front of the mitral cell layer can be identified in the dorsal bulb only, while in the ventral bulb the mitral cells are typically located close to and sometimes within the glomerular layer. (BRENDA Tissue and Enzyme Source Ontology, BTO_0001283)
